GO term: regulation of smooth muscle tissue development
Species: Rattus norvegicus
Database: Gene Ontology annotations
Description: Any process that modulates the frequency, rate or extent of smooth muscle tissue development.
Identifier: GO:1905899
Parent terms: is a regulation of muscle tissue development
Regulates: regulates smooth muscle tissue development
Aspect: biological process
Evidence codes: ISO sequence orthology

Genes annotated directly (1):
- Tnn (tenascin N): involved in, ISO
